# postsynaptic density

Organism: Xenopus laevis
Source: Gene Ontology annotations
Aspect: cellular component
Evidence codes: IEA electronic annotation; ISS sequence or structural similarity

An electron dense network of proteins within and adjacent to the postsynaptic membrane of an asymmetric, neuron-neuron synapse. Its major components include neurotransmitter receptors and the proteins that spatially and functionally organize them such as anchoring and scaffolding molecules, signaling enzymes and cytoskeletal components.

Genes annotated directly (4):
- arhgap32.L (Rho GTPase activating protein 32 L homeolog): located in, ISS
- fmr1.S (fragile X messenger ribonucleoprotein 1 S homeolog): located in, ISS
- fmr1.L (fragile X messenger ribonucleoprotein 1 L homeolog): located in, ISS
- cdk5.L (cyclin-dependent kinase 5 L homeolog): located in, ISS; IEA

Genes annotated directly: located in, IEA (49):
adcy8.L, adcy8.S, arhgef9.L, dbnl.L, dbnl.S, dnm1.S, dnm2.L, dnm2.S, dtnbp1.L, dtnbp1.S, eps8.L, eps8.S, gopc.L, gopc.S, gper1.L, gper1.S, gphn.L, gphn.S, homer1.L, homer1.S, homer2.L, homer2.S, homer3.L, inpp4a.L, inpp4a.S,
insyn1.L, insyn1.S, iqsec3.L, iqsec3.S, klhl17.S, lrrc7.L, mpdz.L, ncs1.L, ncs1.S, neurl1.L, neurl1.S, pick1.L, pick1.S, pten.L, pten.S, ptprd.L, ptprd.S, ptprs.S, shank2.L, shank2.S, shank3.L, shank3.S, ube3b.S, zdhhc15.L

Further genes annotated to more specific terms (22):
plppr4.S elfn2.L abhd17c.S cacna1c.S elfn1.L elfn2.S abhd17a.L abhd17a.S dagla.S lin7c.2.L elfn1.S plppr4.L lin7c.L dagla.L abhd17c.L grid2.S abhd17b.S abhd17b.L grin1.L grin1.S syndig1.L syndig1.S

Identifier: GO:0014069
Synonyms: neuronal postsynaptic density; post synaptic density; post-synaptic density
Parent terms: is a postsynaptic specialization; part of asymmetric synapse
Child terms with annotated genes: postsynaptic density membrane (22)
